ARHGAP33 (Homo sapiens): relations recorded in MSigDB transcription factor motif sets

ARHGAP33 has its expression controlled by CBFA2T2; CBFA2T3; HNF4A; MEIS1; MYOG; PAX6; REPIN1; SP1; ZIC3.